Organism: Homo sapiens
Source: miEAA, miRPathDB GO Molecular function mature

microRNAs (1):
hsa-miR-6516-3p

microRNA set: high-density lipoprotein particle binding
